Lennox-Gastaut syndrome
Drosophila melanogaster, Alliance of Genome Resources disease annotations

A childhood electroclinical syndrome that is characterized by frequent seizures and intellectual disability that present in early childhood.

Identifier: DOID:0050561
Synonyms: childhood epileptic encephalopathy with diffuse slow spikes and waves; epileptic encephalopathy, Lennox-Gastaut type; Lennox-Gastaut syndromes; Lennox syndrome; macrocephaly and epileptic encephalopathy
Parent terms: is a childhood electroclinical syndrome
Evidence codes: IEA electronic annotation

Associated genes (2):
- CG34384 (uncharacterized protein): implicated via orthology, IEA based on Dgkd (Mmu)
- Lcch3 (Ligand-gated chloride channel homolog 3): implicated via orthology, IEA based on Gabrb3 (Mmu)
